protein transport
Drosophila melanogaster, Gene Ontology annotations

The directed movement of proteins into, out of or within a cell, or between cells, by means of some agent such as a transporter or pore.

Identifier: GO:0015031
Parent terms: is a transport; is a intracellular protein localization; is a establishment of protein localization
Child terms with annotated genes: intracellular protein transport (279); protein secretion (44); retrograde protein transport, ER to cytosol (3); lipoprotein transport (2); Golgi to plasma membrane protein transport (16); ubiquitin-dependent endocytosis (2); protein transmembrane transport (57); microtubule-based protein transport (5); neurotransmitter receptor transport (3)
Aspect: biological process
Further genes annotated only to more specific terms: 312
Evidence codes: IBA biological aspect of ancestor; IDA direct assay; IEA electronic annotation; IMP mutant phenotype; ISS sequence or structural similarity

Genes annotated directly (6):
- AP-2alpha (Adaptor Protein complex 2, alpha subunit): involved in, IDA PMID:9118220; IEA
- CG18745 (uncharacterized protein): involved in, ISS
- emb (embargoed): involved in, IDA PMID:14638854
- Lap1 (Lap1): involved in, ISS
- Xport-A (exit protein of rhodopsin and TRP A): involved in, IMP PMID:22099462; IMP PMID:26456832
- Xport-B (exit protein of rhodopsin and TRP B): involved in, IMP PMID:26456832

Genes annotated directly: involved in, IEA (27):
CG8860, Vps28, CG13426, AP-1-2beta, g, CG3529, Vsp37A, mol, Snx21, or, CG31650, TSG101, scf, Ist1, Vps35, Cog2, Arl8, Trp1, Gga, SH3PX1, Sec61gamma, Sec61alpha, Vps37B, AP-2sigma, AP-1sigma,
Scamp, Gdi

Genes annotated directly: involved in, IBA (4):
Chmp1 CHMP2B Vps2 Vps24
